Elevated expression in Mesothelial cells (cell type)
Homo sapiens, Human Protein Atlas

Genes (243):
- MYH10: (cell type enhanced, 335.7 nCPM)
- WT1: (cell type enhanced, 319.5 nCPM)
- ANGPTL2: (cell type enhanced, 52.3 nCPM)
- ADGRD1: (cell type enhanced, 262.9 nCPM)
- SPRY1: (cell type enhanced, 240.2 nCPM)
- CCDC80: (cell type enhanced, 636.4 nCPM)
- GSDME: (cell type enhanced, 57.4 nCPM)
- CEMIP: (cell type enhanced, 128.1 nCPM)
- GDPGP1: (cell type enhanced, 1.6 nCPM)
- SEMA3C: (cell type enhanced, 1101.0 nCPM)
- IL31RA: (cell type enhanced, 8.3 nCPM)
- SERTM1: (cell type enhanced, 53.0 nCPM)
- PKHD1L1: (group enriched, 1321.7 nCPM)
- LBHD2: (cell type enhanced, 1.3 nCPM)
- INMT: (cell type enhanced, 3.6 nCPM)
- BARHL1: (group enriched, 7.0 nCPM)
- NGF: (cell type enhanced, 76.1 nCPM)
- RAET1G (retinoic acid early transcript 1G): (cell type enhanced, 16.7 nCPM)
- BICC1: (cell type enhanced, 933.6 nCPM)
- FRAS1: (cell type enhanced, 557.2 nCPM)
- ENSG00000289697: (cell type enhanced, 4.4 nCPM)
- ITLN1: (cell type enriched, 8631.6 nCPM)
- CCNYL1: (cell type enhanced, 265.2 nCPM)
- HEG1: (cell type enhanced, 823.4 nCPM)
- DPYS: (group enriched, 321.4 nCPM)
- SULF1: (cell type enhanced, 697.0 nCPM)
- ENSG00000286143: (cell type enhanced, 1.1 nCPM)
- MFAP2: (cell type enhanced, 1.6 nCPM)
- GFPT2: (cell type enhanced, 421.9 nCPM)
- MCTP2: (cell type enhanced, 621.5 nCPM)
- GRXCR1: (group enriched, 11.5 nCPM)
- RERG: (cell type enhanced, 412.0 nCPM)
- EXTL3: (cell type enhanced, 103.3 nCPM)
- MINDY4 (MINDY lysine 48 deubiquitinase 4): (cell type enhanced, 4.5 nCPM)
- ARHGAP44: (cell type enhanced, 416.6 nCPM)
- ENSG00000250424: (cell type enhanced, 3.9 nCPM)
- MYBPHL: (cell type enhanced, 5.5 nCPM)
- AMOTL2: (cell type enhanced, 19.8 nCPM)
- PROCR: (cell type enhanced, 396.9 nCPM)
- ANGPTL7: (cell type enhanced, 9.8 nCPM)
- SNX32: (cell type enhanced, 69.0 nCPM)
- MSLN: (cell type enhanced, 266.2 nCPM)
- COL6A6 (collagen type VI alpha 6 chain): (cell type enhanced, 49.6 nCPM)
- NID2: (cell type enhanced, 37.7 nCPM)
- KCTD8: (cell type enhanced, 706.1 nCPM)
- DRC9: (cell type enhanced, 236.0 nCPM)
- CCN4: (cell type enhanced, 14.7 nCPM)
- KLHL4: (cell type enhanced, 105.3 nCPM)
- BNC2: (cell type enhanced, 1825.6 nCPM)
- EVC2: (cell type enhanced, 56.9 nCPM)
- CD200: (cell type enhanced, 145.7 nCPM)
- VSIG10L2: (cell type enhanced, 32.2 nCPM)
- CD34: (cell type enhanced, 114.0 nCPM)
- CD8B2 (CD8B family member 2): (cell type enhanced, 1.6 nCPM)
- ABI3BP: (cell type enhanced, 260.7 nCPM)
- LIPM: (cell type enhanced, 1.4 nCPM)
- TBX18: (cell type enhanced, 25.2 nCPM)
- ARHGAP28: (cell type enhanced, 233.5 nCPM)
- ADRA1B (adrenoceptor alpha 1B): (cell type enhanced, 37.7 nCPM)
- MEIS2: (cell type enhanced, 927.7 nCPM)
- ADGRG6: (cell type enhanced, 144.5 nCPM)
- CLDN15: (cell type enhanced, 127.5 nCPM)
- SMPD3: (cell type enhanced, 90.8 nCPM)
- RARRES1: (cell type enhanced, 1281.0 nCPM)
- RSPO1: (cell type enhanced, 43.7 nCPM)
- DGAT2L6: (cell type enhanced, 4.1 nCPM)
- ALX3: (cell type enhanced, 2.4 nCPM)
- CHAD: (cell type enhanced, 7.1 nCPM)
- PLXNA4 (plexin A4): (cell type enhanced, 278.2 nCPM)
- CCBE1 (collagen and calcium binding EGF domains 1): (cell type enhanced, 412.7 nCPM)
- RFX8: (cell type enhanced, 48.7 nCPM)
- ARHGAP6: (cell type enhanced, 737.6 nCPM)
- ELFN1: (cell type enhanced, 10.2 nCPM)
- NHLH1: (cell type enhanced, 4.8 nCPM)
- PRDM6: (cell type enhanced, 42.5 nCPM)
- ARHGEF25: (cell type enhanced, 2.5 nCPM)
- PWWP3B: (cell type enhanced, 47.7 nCPM)
- NELL1: (cell type enhanced, 145.6 nCPM)
- MUC16: (cell type enhanced, 376.1 nCPM)
- CGN: (cell type enhanced, 88.7 nCPM)
- GCNT1: (cell type enhanced, 218.5 nCPM)
- PCOLCE2: (cell type enhanced, 118.3 nCPM)
- OSR1: (cell type enhanced, 40.4 nCPM)
- ZFPM2: (cell type enhanced, 2530.1 nCPM)
- FGF9: (cell type enhanced, 56.6 nCPM)
- LAMA4: (cell type enhanced, 1031.2 nCPM)
- RAB7B: (cell type enhanced, 37.7 nCPM)
- PIEZO2: (cell type enhanced, 156.9 nCPM)
- NNMT: (cell type enhanced, 554.7 nCPM)
- ADAMTS3: (cell type enhanced, 217.7 nCPM)
- ALOX15: (cell type enhanced, 106.1 nCPM)
- TXNL4B: (group enriched, 283.2 nCPM)
- SNCAIP: (cell type enhanced, 172.7 nCPM)
- NHERF4: (cell type enhanced, 13.8 nCPM)
- TMEM26: (cell type enhanced, 12.1 nCPM)
- AOX1: (group enriched, 433.6 nCPM)
- HOXA2: (cell type enhanced, 4.2 nCPM)
- KCNT2 (potassium sodium-activated channel subfamily T member 2): (cell type enhanced, 684.0 nCPM)
- LCT (lactase): (cell type enhanced, 2.3 nCPM)
- CD244: (cell type enhanced, 15.0 nCPM)
- GATA5: (cell type enhanced, 13.3 nCPM)
- TNFSF14: (cell type enhanced, 67.5 nCPM)
- SMTNL2: (cell type enhanced, 31.8 nCPM)
- TNFRSF8: (cell type enhanced, 36.3 nCPM)
- RXFP2: (cell type enhanced, 1.3 nCPM)
- AHR: (cell type enhanced, 104.4 nCPM)
- OMD: (cell type enhanced, 72.0 nCPM)
- PODN: (cell type enhanced, 62.1 nCPM)
- SMOC2: (cell type enhanced, 301.8 nCPM)
- BCO2: (cell type enhanced, 141.2 nCPM)
- NFATC2: (cell type enhanced, 243.3 nCPM)
- SLC39A8: (cell type enhanced, 510.5 nCPM)
- EDA (ectodysplasin A): (cell type enhanced, 200.3 nCPM)
- PDPN: (cell type enhanced, 167.1 nCPM)
- ADAMTS15 (ADAM metallopeptidase with thrombospondin type 1 motif 15): (cell type enhanced, 41.9 nCPM)
- KDR (kinase insert domain receptor): (group enriched, 191.9 nCPM)
- PAPPA (pappalysin 1): (cell type enhanced, 263.3 nCPM)
- PTGER3: (cell type enhanced, 218.3 nCPM)
- SVEP1: (cell type enhanced, 470.3 nCPM)
- COL8A1: (cell type enhanced, 973.6 nCPM)
- DIAPH3: (cell type enhanced, 200.1 nCPM)
- DISP1: (cell type enhanced, 329.9 nCPM)
- PLSCR4: (cell type enhanced, 202.4 nCPM)
- STEAP1: (cell type enhanced, 50.8 nCPM)
- CBLN2: (cell type enhanced, 35.1 nCPM)
- PLCB1: (cell type enhanced, 1373.6 nCPM)
- BRINP2: (cell type enhanced, 34.4 nCPM)
- ALDH1A2: (cell type enhanced, 344.1 nCPM)
- BOC: (cell type enhanced, 140.9 nCPM)
- MDFIC2: (cell type enhanced, 3.9 nCPM)
- NXPH2: (cell type enhanced, 21.8 nCPM)
- TDRD10: (cell type enhanced, 38.2 nCPM)
- GAL3ST2: (cell type enhanced, 4.2 nCPM)
- ACSM3: (cell type enhanced, 222.7 nCPM)
- ROR1: (cell type enhanced, 563.7 nCPM)
- MMP19: (cell type enhanced, 85.1 nCPM)
- ROBO3: (cell type enhanced, 47.4 nCPM)
- GAS1: (cell type enhanced, 146.7 nCPM)
- NHSL2: (cell type enhanced, 132.4 nCPM)
- GLT8D2: (cell type enhanced, 55.5 nCPM)
- SERPING1: (cell type enhanced, 692.1 nCPM)
- VEGFC: (cell type enhanced, 70.7 nCPM)
- TMEM255A: (cell type enhanced, 14.6 nCPM)
- HHIPL1: (cell type enhanced, 14.4 nCPM)
- FAS: (cell type enhanced, 106.6 nCPM)
- ATP7B: (cell type enhanced, 63.2 nCPM)
- CLIC4: (cell type enhanced, 588.3 nCPM)
- MYRF: (cell type enhanced, 101.6 nCPM)
- CD101: (cell type enhanced, 8.9 nCPM)
- ANKRD30B: (cell type enhanced, 16.7 nCPM)
- SLIT3: (cell type enhanced, 947.0 nCPM)
- LAMB4: (cell type enhanced, 49.3 nCPM)
- MEOX2: (cell type enhanced, 171.1 nCPM)
- PLEKHH2: (cell type enhanced, 166.3 nCPM)
- TBC1D2B: (cell type enhanced, 183.9 nCPM)
- STAT1: (cell type enhanced, 516.5 nCPM)
- CFI: (cell type enhanced, 20.5 nCPM)
- IGFL2: (cell type enhanced, 2.4 nCPM)
- BNC1: (cell type enhanced, 356.3 nCPM)
- SGO2: (cell type enhanced, 169.6 nCPM)
- MEDAG (mesenteric estrogen dependent adipogenesis): (cell type enhanced, 169.3 nCPM)
- ALDH1A3: (cell type enhanced, 219.2 nCPM)
- FLRT2: (cell type enhanced, 968.9 nCPM)
- LAMB1: (cell type enhanced, 668.3 nCPM)
- GDF6: (cell type enhanced, 4.6 nCPM)
- EPHB6: (cell type enhanced, 61.3 nCPM)
- CHI3L1: (cell type enhanced, 83.1 nCPM)
- ANXA8: (cell type enhanced, 51.3 nCPM)
- IL16 (interleukin 16): (cell type enhanced, 192.2 nCPM)
- LRTOMT: (cell type enhanced, 12.6 nCPM)
- PTGIS: (cell type enhanced, 335.5 nCPM)
- ASPHD1: (cell type enhanced, 65.0 nCPM)
- IGSF9: (cell type enhanced, 28.5 nCPM)
- GFRA1: (cell type enhanced, 61.7 nCPM)
- C3: (cell type enhanced, 1368.4 nCPM)
- LRRN4: (cell type enhanced, 25.7 nCPM)
- AQP1: (cell type enhanced, 247.4 nCPM)
- DUXB: (cell type enhanced, 3.3 nCPM)
- CDK14: (cell type enhanced, 719.4 nCPM)
- VIPR2: (cell type enhanced, 221.8 nCPM)
- CACHD1: (cell type enhanced, 336.2 nCPM)
- PDZRN4: (cell type enhanced, 349.2 nCPM)
- GATA6: (cell type enhanced, 209.5 nCPM)
- KCNH5: (cell type enhanced, 111.8 nCPM)
- EFEMP1: (cell type enhanced, 404.4 nCPM)
- C1QL1: (cell type enhanced, 38.4 nCPM)
- ENO3: (cell type enhanced, 87.0 nCPM)
- WWC2: (cell type enhanced, 338.4 nCPM)
- KCNA4: (cell type enhanced, 16.1 nCPM)
- C1R: (cell type enhanced, 22.5 nCPM)
- KCNS1: (cell type enhanced, 1.0 nCPM)
- CHAC1 (ChaC glutathione specific gamma-glutamylcyclotransferase 1): (cell type enhanced, 31.0 nCPM)
- CCL7: (group enriched, 8.2 nCPM)
- LYPD6: (cell type enhanced, 51.3 nCPM)
- TMEM151A: (cell type enhanced, 9.2 nCPM)
- BCHE: (cell type enhanced, 232.5 nCPM)
- GXYLT2: (cell type enhanced, 189.1 nCPM)
- CFB: (cell type enhanced, 9.3 nCPM)
- LXN: (cell type enhanced, 202.6 nCPM)
- VGLL3: (cell type enhanced, 171.1 nCPM)
- CHRDL1: (cell type enhanced, 53.9 nCPM)
- BICRA: (cell type enhanced, 1.1 nCPM)
- TIMP1: (cell type enhanced, 2073.5 nCPM)
- CRB2: (cell type enhanced, 38.3 nCPM)
- ICAM5: (cell type enhanced, 15.5 nCPM)
- SYT4: (cell type enhanced, 30.1 nCPM)
- SEMA3D: (cell type enhanced, 207.6 nCPM)
- OSMR: (cell type enhanced, 300.2 nCPM)
- GLI3: (cell type enhanced, 315.9 nCPM)
- EFNA5: (cell type enhanced, 1166.8 nCPM)
- DIPK1A: (cell type enhanced, 270.4 nCPM)
- POU4F1: (cell type enhanced, 4.1 nCPM)
- OR5AU1: (cell type enhanced, 1.3 nCPM)
- PIN4: (cell type enhanced, 310.5 nCPM)
- PKD2 (polycystin 2, transient receptor potential cation channel): (cell type enhanced, 364.2 nCPM)
- CDON: (cell type enhanced, 536.9 nCPM)
- PRG4: (cell type enhanced, 1833.4 nCPM)
- SEMA5A: (cell type enhanced, 445.8 nCPM)
- LOXHD1: (cell type enhanced, 72.2 nCPM)
- FMO1 (flavin containing dimethylaniline monoxygenase 1): (cell type enhanced, 31.9 nCPM)
- BICDL1: (cell type enhanced, 242.8 nCPM)
- OGN: (cell type enhanced, 463.7 nCPM)
- TMEFF2: (cell type enhanced, 325.1 nCPM)
- ENSG00000285446: (cell type enhanced, 8.7 nCPM)
- ENSG00000289809: (cell type enhanced, 378.6 nCPM)
- DAPK1: (cell type enhanced, 809.7 nCPM)
- STRC: (cell type enhanced, 3.3 nCPM)
- OLFML1: (cell type enhanced, 13.6 nCPM)
- HAS1: (group enriched, 255.9 nCPM)
- POU4F3: (cell type enriched, 6.6 nCPM)
- SLC28A3 (solute carrier family 28 member 3): (cell type enhanced, 118.4 nCPM)
- SOX6: (cell type enhanced, 1086.7 nCPM)
- SUSD5: (cell type enhanced, 17.8 nCPM)
- TGM1: (cell type enhanced, 8.3 nCPM)
- NR2F1: (cell type enhanced, 204.2 nCPM)
- GLI2: (cell type enhanced, 63.1 nCPM)
- UPK3B (uroplakin 3B): (group enriched, 29.9 nCPM)
- CALB2: (cell type enhanced, 54.5 nCPM)
- ROR2: (cell type enhanced, 472.4 nCPM)
- MEIS1: (cell type enhanced, 520.0 nCPM)
- KLF14: (cell type enhanced, 1.5 nCPM)
- TWIST1: (cell type enhanced, 19.9 nCPM)
- ADAMTS9: (cell type enhanced, 619.0 nCPM)
